# congenital megabladder

Organism: Xenopus tropicalis
Source: Alliance of Genome Resources disease annotations
Evidence codes: IEA electronic annotation

A bladder disease characterized by a massively dilated urinary bladder with disruption of the smooth muscle in the wall of the bladder that has material basis in heterozygous mutation in the MYOCD gene on chromosome 17p12.

Associated genes (1):
- myocd (myocardin): implicated via orthology, IEA based on MYOCD (Hsa), Myocd (Mmu)

Identifier: DOID:0112014
Synonyms: MGBL
Parent terms: is a autosomal dominant disease; is a physical disorder; is a bladder disease
